Gene list: LINC02426
Species: Homo sapiens
Database: Enrichr library lncHUB lncRNA Co-Expression
Set type: genes whose expression correlates most with the named gene across public RNA-seq samples
Resource: https://amp.pharm.mssm.edu/lnchub/

Genes (100):
- ARHGAP22 (Rho GTPase activating protein 22)
- ATP23 (ATP23 metallopeptidase and ATP synthase assembly factor homolog)
- BBS2 (Bardet-Biedl syndrome 2)
- CBLL2 (Cbl proto-oncogene like 2)
- CCDC59 (coiled-coil domain containing 59)
- CCL13 (C-C motif chemokine ligand 13)
- CDK17 (cyclin dependent kinase 17)
- CDKN2C (cyclin dependent kinase inhibitor 2C)
- CEP290 (centrosomal protein 290)
- CFAP54 (cilia and flagella associated protein 54)
- CLDN5 (claudin 5)
- CLIC4 (CLIC family member 4)
- CNN3 (calponin 3)
- CNPY4 (canopy FGF signaling regulator 4)
- COL28A1 (collagen type XXVIII alpha 1 chain)
- COPS9 (COP9 signalosome subunit 9)
- CPXCR1 (CPX chromosome region candidate 1)
- CRY1 (cryptochrome circadian regulator 1)
- CYLC2 (cylicin 2)
- DAB1 (DAB adaptor protein 1)
- DAOA (D-amino acid oxidase activator)
- DEFB118 (defensin beta 118)
- DMRTA2 (DMRT like family A2)
- DPF3 (double PHD fingers 3)
- DRC11L (dynein regulatory complex subunit 11 like)
- EEF1AKMT3 (EEF1A lysine methyltransferase 3)
- ELK3 (ETS transcription factor ELK3)
- ESX1 (ESX homeobox 1)
- FAABTP (fatty acid amide binding transmembrane protein)
- FADS1 (fatty acid desaturase 1)
- FADS2 (fatty acid desaturase 2)
- FADS3 (fatty acid desaturase 3)
- FAM221B (family with sequence similarity 221 member B)
- FGF11 (fibroblast growth factor 11)
- FUZ (fuzzy planar cell polarity protein)
- GAP43 (growth associated protein 43)
- GDF1 (growth differentiation factor 1)
- GDI1 (GDP dissociation inhibitor 1)
- GFAP (glial fibrillary acidic protein)
- GOLGA6A (golgin A6 family member A)
- GOLGA6B (golgin A6 family member B)
- GOLGA6C (golgin A6 family member C)
- GOLGA6D (golgin A6 family member D)
- GOLGA8F (golgin A8 family member F)
- GSX2 (GS homeobox 2)
- HEPACAM (hepatic and glial cell adhesion molecule)
- HEPN1 (hepatocellular carcinoma, down-regulated 1)
- ID3 (inhibitor of DNA binding 3)
- IFRD1 (interferon related developmental regulator 1)
- IGDCC4 (immunoglobulin superfamily DCC subclass member 4)
- KCNAB3 (potassium voltage-gated channel subfamily A regulatory beta subunit 3)
- LRRCC1 (leucine rich repeat and coiled-coil centrosomal protein 1)
- MAPK4 (mitogen-activated protein kinase 4)
- MDM2 (MDM2 proto-oncogene)
- METTL1 (methyltransferase 1, tRNA methylguanosine)
- METTL25 (methyltransferase like 25)
- MT3 (metallothionein 3)
- MYCBPAP (MYCBP associated protein)
- NFILZ (NFIL3 like basic leucine zipper)
- NR2E1 (nuclear receptor subfamily 2 group E member 1)
- OR2B3 (olfactory receptor family 2 subfamily B member 3)
- OR4K2 (olfactory receptor family 4 subfamily K member 2)
- OR5W2 (olfactory receptor family 5 subfamily W member 2)
- OR9Q1 (olfactory receptor family 9 subfamily Q member 1)
- OS9 (OS9 endoplasmic reticulum lectin)
- PDZRN4 (PDZ domain containing ring finger 4)
- PHETA1 (PH domain containing endocytic trafficking adaptor 1)
- PHF19 (PHD finger protein 19)
- PIMREG (PICALM interacting mitotic regulator)
- PLA2G5 (phospholipase A2 group V)
- POU3F2 (POU class 3 homeobox 2)
- POU3F4 (POU class 3 homeobox 4)
- PRELID3A (PRELI domain containing 3A)
- PROP1 (PROP paired-like homeobox 1)
- PSRC1 (proline and serine rich coiled-coil 1)
- PTN (pleiotrophin)
- RAB21 (RAB21, member RAS oncogene family)
- RCN3 (reticulocalbin 3)
- RFX4 (regulatory factor X4)
- ROBO3 (roundabout guidance receptor 3)
- SALL3 (spalt like transcription factor 3)
- SAP30 (Sin3A associated protein 30)
- SEPTIN7 (septin 7)
- SERPINE1 (serpin family E member 1)
- SLC19A4P (solute carrier family 19 member 4, pseudogene)
- SLC26A10P (solute carrier family 26 member 10, pseudogene)
- SLC35E3 (solute carrier family 35 member E3)
- SLC35G3 (solute carrier family 35 member G3)
- SLC35G4 (solute carrier family 35 member G4)
- SLC35G5 (solute carrier family 35 member G5)
- SLC4A3 (solute carrier family 4 member 3)
- SLITRK3 (SLIT and NTRK like family member 3)
- SNRPF (small nuclear ribonucleoprotein polypeptide F)
- SPATA3 (spermatogenesis associated 3)
- STARD6 (StAR related lipid transfer domain containing 6)
- TAAR5 (trace amine associated receptor 5)
- TECTA (tectorin alpha)
- TMEM225 (transmembrane protein 225)
- TPST1 (tyrosylprotein sulfotransferase 1)
- TSFM (Ts translation elongation factor, mitochondrial)
